Relations of Homo sapiens DENR in MSigDB transcription factor motif sets, through Pathway Commons

DENR has its expression controlled by MAZ; REPIN1; SP1.